microRNA set: cellular response to amyloid-beta (GO:1904646)
Species: Mus musculus
Database: miEAA, GO Annotations mature

microRNAs (1):
- mmu-let-7f-5p
